# FOXM1 32153563 ChIP-Seq SKOV3 Human Ovary OvarianCancer

Organism: Homo sapiens
Source: Enrichr library ChEA 2022
Set type: target genes near binding peaks of a transcription factor in ChIP experiments
Resource: https://maayanlab.cloud/chea3/

Genes (154):
IGFBP6 IRF9 TMX3 UPK3B CEBPD LAMB1 SLC35F6 TGM2 SPARC CFB PVR DARS2 PHLDA1 CA2 FADS2 MX1 PFKFB4 ANPEP ADM CAMK2D RNASET2 NUDT6 ANTXR1 CCNH ANKZF1
HEY1 ASRGL1 ALDH3A1 ISG15 C3 UNC5B CAPG ARRDC3 IFI6 TSC22D3 PLAU GDF15 F2RL1 BST2 GYS1 CDA PLAGL2 SEC22B CLMP CENPA FGF2 EDN1 LCN2 KRT19 CHGA
SLPI SDC1 UCP2 PPIF GALNT1 CDKN3 NAA60 THBD PLCD3 HEBP2 BNIP3 CTH MICAL2 FAM167A IFI44 TNFRSF12A CLIC3 DPCD CRIM1 KLHDC3 CCNA1 CALCOCO1 SCD TRIB3 HELZ2
KRT5 ADAM9 NARF SNN IL1A C1S FGFBP1 PKMYT1 DLC1 CGNL1 TSPAN15 WFDC2 PHLDA2 TXNDC12 GADD45A PADI1 PTGIS TPRG1L EGR1 KIF20A SOD3 TUSC2 DHCR7 OAS1 DDIT3
C1R ARHGAP1 IRF7 WNT10A GJA1 EGLN3 FAM162A SULT1A4 MKI67 NRP2 TROAP SLC26A2 FADS1 ZC3H12A AXL BMF SAA2 HLA-B ANXA7 FSTL3 CCNG1 OAS2 MYOF RRP9 ITGA3
SPEF1 LY6E TRAPPC1 DOK7 SLC9A1 ITGB4 ZNF468 SULF2 PUDP KCNN4 CA9 SERF1A SAA1 CAPS WSB2 MT1X KRT7 R3HDM1 NDRG1 ALDH3B1 SACK1D PI4KA FKBP9 QSER1 IFI27
LMBR1L IFITM1 ANGPT2 LAMA3

Study: PMID:32153563
